Relations of Homo sapiens VPS36 in curated interaction databases, through Pathway Commons

VPS36 interacts with ACBD3 (BioGRID) [PMID 22863883]; ARL5B (BioGRID) [PMID 33961781]; ATG7 (BioGRID) [PMID 22863883]; C6orf62 (BioGRID) [PMID 33961781]; CDC5L (IntAct/BioGRID) [PMID 20467437]; CENPM (BioGRID) [PMID 33961781]; CHMP6 (BIND/BioGRID) [PMID 14505570, 33961781]; CTLA4 (BioGRID) [PMID 33961781]; CUL5 (IntAct/BioGRID) [PMID 21145461]; ECPAS (BioGRID) [PMID 20682791]; ECT2 (BioGRID) [PMID 31586073]; EDEM1 (BioGRID) [PMID 32423001]; ELAVL1 (BioGRID) [PMID 19322201]; FBXO2 (BioGRID) [PMID 33961781]; GCNT1 (IntAct) [PMID 23027862]; HDLBP (BioGRID) [PMID 22939629]; HERC1 (IntAct/BioGRID) [PMID 28514442, 33961781]; KDELR1 (IntAct/BioGRID) [PMID 28514442, 33961781]; KIF14 (BioGRID) [PMID 31586073]; KIF20A (BioGRID) [PMID 31586073]; MOV10 (BioGRID) [PMID 22658674]; NXF1 (BioGRID) [PMID 22658674]; NXT1 (BioGRID) [PMID 22939629]; PLEKHA4 (BioGRID) [PMID 31091453]; PPP3CB (BioGRID) [PMID 22863883].
VPS36 interacts with PRKN (BioGRID) [PMID 35509820]; RILP (BioGRID) [PMID 17010938]; RPS27A (DIP) [PMID 17057716]; SLC25A41 (IntAct/BioGRID) [PMID 26186194, 28514442, 33961781]; SNF8 (BIND/IntAct/BioGRID) [PMID 14505570, 16371348, 16973552, 17010938, 18539118, 26344197 and 5 more]; SNX15 (BioGRID) [PMID 22939629]; SPRY2 (BioGRID) [PMID 21543492]; SRSF5 (BioGRID) [PMID 22863883]; TMEM276 (BioGRID) [PMID 33961781]; TNFAIP2 (BioGRID) [PMID 22939629]; TRMT61A (BioGRID) [PMID 22939629, 26344197]; TSG101 (BIND/BioGRID/HPRD) [PMID 14505570, 16973552, 27764233]; TTC4 (BioGRID) [PMID 22939629]; TWF2 (BioGRID) [PMID 22939629]; UBA52 (DIP) [PMID 17057716]; UBB (IntAct/DIP/BioGRID) [PMID 17057716, 28514442, 33961781]; UBC (IntAct/DIP/BioGRID) [PMID 16973552, 17057716]; UBE4B (BioGRID) [PMID 22939629]; USP1 (BioGRID) [PMID 22939629]; VPS25 (BIND/IntAct/BioGRID/HPRD) [PMID 11278625, 14505570, 16371348, 16973552, 17010938, 18539118 and 8 more]; VPS26A (BioGRID) [PMID 22939629]; VPS28 (BioGRID) [PMID 17215868, 18539118]; VPS29 (BioGRID) [PMID 22939629]; VPS35 (BioGRID) [PMID 22939629]; WDR12 (BioGRID) [PMID 22863883].
VPS36 interacts with ZFTRAF1 (BioGRID) [PMID 33961781]; ZNHIT2 (BioGRID) [PMID 22939629].
VPS36 is in a complex with SNF8 (IntAct/CORUM) [PMID 14519844, 14681455, 18539118, 24034610, 24456136, 25150593 and 1 more]; VPS25 (IntAct/CORUM) [PMID 14519844, 14681455, 18539118, 24034610, 24456136, 25150593 and 1 more].